microRNA set: SSR4P1
Species: Homo sapiens
Database: miEAA, NPInter mature

microRNAs (2):
- hsa-miR-216a-3p
- hsa-miR-324-3p
